Organism: Sus scrofa
Source: Gene Ontology annotations
Aspect: biological process
Evidence codes: IBA biological aspect of ancestor; IEA electronic annotation

Genes annotated directly (2):
- SV2B (synaptic vesicle glycoprotein 2B): involved in, IBA; IEA
- KCNH1 (potassium voltage-gated channel subfamily H member 1): involved in, IBA

Genes annotated directly: involved in, IEA (5):
- CNR1 (cannabinoid receptor 1)
- CACNA1A (calcium voltage-gated channel subunit alpha1 A)
- CALB2 (calbindin 2)
- ATP2B3 (ATPase plasma membrane Ca2+ transporting 3)
- TSPOAP1 (TSPO associated protein 1)

GO term: regulation of presynaptic cytosolic calcium ion concentration
Any process that regulates the concentration of calcium in the presynaptic cytosol.
Identifier: GO:0099509
Synonyms: regulation of presynaptic cytosolic calcium levels
Parent terms: is a regulation of cytosolic calcium ion concentration; is a neuron cellular homeostasis
